Gene set: ARHGEF9-IT1
Species: Homo sapiens
Database: Enrichr library lncHUB lncRNA Co-Expression
Set type: genes whose expression correlates most with the named gene across public RNA-seq samples
Resource: https://amp.pharm.mssm.edu/lnchub/

Genes (100):
- ABO (ABO, alpha 1-3-N-acetylgalactosaminyltransferase and alpha 1-3-galactosyltransferase)
- ALMS1 (ALMS1 centrosome and basal body associated protein)
- ANKMY1 (ankyrin repeat and MYND domain containing 1)
- ANKRD36 (ankyrin repeat domain 36)
- ANKRD36B (ankyrin repeat domain 36B)
- ANKRD61 (ankyrin repeat domain 61)
- ARID2 (AT-rich interaction domain 2)
- ARL17A (ARF like GTPase 17A)
- ASB14 (ankyrin repeat and SOCS box containing 14)
- ATF7 (activating transcription factor 7)
- ATXN7 (ataxin 7)
- C11orf42 (chromosome 11 open reading frame 42)
- C11orf65 (chromosome 11 open reading frame 65)
- C5orf63 (chromosome 5 open reading frame 63)
- CCDC97 (coiled-coil domain containing 97)
- CDR1 (cerebellar degeneration related 1)
- CELF1 (CUGBP Elav-like family member 1)
- CLDN20 (claudin 20)
- DEFB108B (defensin beta 108B)
- DEFB130A (defensin beta 130A)
- DEFB130B (defensin beta 130B)
- DIP2C-AS1 (DIP2C antisense RNA 1)
- DSPP (dentin sialophosphoprotein)
- EIF1AD (eukaryotic translation initiation factor 1A domain containing)
- ETDC (embryonic testis differentiation homolog C)
- GATAD2B (GATA zinc finger domain containing 2B)
- GCNT7 (glucosaminyl (N-acetyl) transferase family member 7)
- GDAP2 (ganglioside induced differentiation associated protein 2)
- GJA9 (gap junction protein alpha 9)
- GPR21 (G protein-coupled receptor 21)
- GPR52 (G protein-coupled receptor 52)
- HELZ (helicase with zinc finger)
- HMBOX1 (homeobox containing 1)
- INO80D (INO80 complex subunit D)
- KANSL1 (KAT8 regulatory NSL complex subunit 1)
- KCNC4 (potassium voltage-gated channel subfamily C member 4)
- KCNRG (potassium channel regulator)
- KLHDC4 (kelch domain containing 4)
- KMT2C (lysine methyltransferase 2C)
- KMT2E (lysine methyltransferase 2E (inactive))
- LCOR (ligand dependent nuclear receptor corepressor)
- LMLN (leishmanolysin like peptidase)
- MTRNR2L4 (MT-RNR2 like 4 (pseudogene))
- MTRNR2L7 (MT-RNR2 like 7 (pseudogene))
- NME9 (NME/NM23 family member 9)
- NOTCH2NLA (notch 2 N-terminal like A)
- NUTM2B (NUT family member 2B)
- NUTM2G (NUT family member 2G)
- OCLM
- OR10A2 (olfactory receptor family 10 subfamily A member 2)
- OR10A5 (olfactory receptor family 10 subfamily A member 5)
- OR1L6 (olfactory receptor family 1 subfamily L member 6)
- OR2AG1 (olfactory receptor family 2 subfamily AG member 1)
- OR2AG2 (olfactory receptor family 2 subfamily AG member 2)
- OR51C1 (olfactory receptor family 51 subfamily C member 1)
- OR52B6 (olfactory receptor family 52 subfamily B member 6)
- OTUD3 (OTU deubiquitinase 3)
- PABIR2 (PABIR family member 2)
- PBOV1 (prostate and breast cancer overexpressed 1)
- PDX1 (pancreatic and duodenal homeobox 1)
- PHC3 (polyhomeotic homolog 3)
- PLBD2 (phospholipase B domain containing 2)
- PLEKHS1 (pleckstrin homology domain containing S1)
- POU5F2 (POU domain class 5, transcription factor 2)
- PRDM2 (PR/SET domain 2)
- PROSER1 (proline and serine rich 1)
- PRRC2C (proline rich coiled-coil 2C)
- PRSS48 (serine protease 48)
- RBM15 (RNA binding motif protein 15)
- RC3H1 (ring finger and CCCH-type domains 1)
- SHPRH (SNF2 histone linker PHD RING helicase)
- SPATA31G1 (SPATA31 subfamily G member 1)
- SPDYE1 (speedy/RINGO cell cycle regulator family member E1)
- SPDYE16 (speedy/RINGO cell cycle regulator family member E16)
- SPDYE2 (speedy/RINGO cell cycle regulator family member E2)
- SPDYE21 (speedy/RINGO cell cycle regulator family member E21)
- SPDYE2B (speedy/RINGO cell cycle regulator family member E2B)
- SPDYE5 (speedy/RINGO cell cycle regulator family member E5)
- SPDYE6 (speedy/RINGO cell cycle regulator family member E6)
- SPIN2A (spindlin family member 2A)
- TAS2R13 (taste 2 receptor member 13)
- TAS2R19 (taste 2 receptor member 19)
- TAS2R3 (taste 2 receptor member 3)
- TAS2R30 (taste 2 receptor member 30)
- TAS2R4 (taste 2 receptor member 4)
- TAS2R50 (taste 2 receptor member 50)
- TCF7L2 (transcription factor 7 like 2)
- TNRC6B (trinucleotide repeat containing adaptor 6B)
- TTLL3 (tubulin tyrosine ligase like 3)
- UBN2 (ubinuclein 2)
- USF3 (upstream transcription factor family member 3)
- XYLB (xylulokinase)
- YLPM1 (YLP motif containing 1)
- ZNF121 (zinc finger protein 121)
- ZNF460 (zinc finger protein 460)
- ZNF587B (zinc finger protein 587B)
- ZNF782 (zinc finger protein 782)
- ZNF841 (zinc finger protein 841)
- ZNF852 (zinc finger protein 852)
- ZNF891 (zinc finger protein 891)
